# rectovaginal fistula

Organism: Mus musculus
Source: Mouse Genome Informatics, Mammalian Phenotype annotations of single-gene genotypes

an abnormal anatomical passage connecting the rectum and the vagina

Genes whose perturbation gives this phenotype (1):
- Trp63 (transformation related protein 63): Trp63<tm1Fmc>/Trp63<tm1Fmc> PMID:12368184

Identifier: MP:0003320
Synonyms: recto-vaginal fistula
Parent terms: is a abnormal rectum morphology; is a abnormal vagina morphology
